microRNA set: NONHSAG021947
Species: Homo sapiens
Database: miEAA, NPInter precursor

microRNAs (1):
hsa-mir-150
